# H-NS-Hha complex

Organism: Escherichia coli K-12
Source: Gene Ontology annotations
Aspect: cellular component
Evidence codes: IPI physical interaction

A trimeric protein complex made up of an H-NS homodimer and an Hha monomer. In Enterobacteriaceae, this complex negatively regulates transcription of a range of genes.

Genes annotated directly (2):
- H-NS: part of, IPI PMID:21600204
- hha (hemolysin expression-modulating protein Hha): part of, IPI PMID:21600204

Identifier: GO:0097495
Parent terms: is a protein-containing complex; part of cytosol
